# dorsal/ventral neural tube patterning

Organism: Rattus norvegicus
Source: Gene Ontology annotations
Aspect: biological process
Evidence codes: ISO sequence orthology

The process in which the neural tube is regionalized in the dorsoventral axis.

Genes annotated directly (3):
- Kif3a (kinesin family member 3a): acts upstream of or within, ISO | involved in, ISO
- Rab23 (RAB23, member RAS oncogene family): involved in, ISO
- Shh (sonic hedgehog signaling molecule): acts upstream of or within, ISO | involved in, ISO

Genes annotated directly: acts upstream of or within, ISO (17):
- Bmp4 (bone morphogenetic protein 4)
- Fkbp8 (FKBP prolyl isomerase 8)
- Foxa1 (forkhead box A1)
- Foxa2 (forkhead box A2)
- Gas1 (growth arrest-specific 1)
- Gli2 (GLI family zinc finger 2)
- Gsc (goosecoid homeobox)
- Mnx1 (motor neuron and pancreas homeobox 1)
- Pax7 (paired box 7)
- Psen1 (presenilin 1)
- Psen2 (presenilin 2)
- Ptch1 (patched 1)
- Rnf220 (ring finger protein 220)
- Smo (smoothened, frizzled class receptor)
- Tctn1 (tectonic family member 1)
- Tulp3 (TUB like protein 3)
- Wnt3a (Wnt family member 3A)

Identifier: GO:0021904
Synonyms: dorsal-ventral neural tube patterning; dorsoventral neural tube patterning
Parent terms: is a dorsal/ventral pattern formation; part of neural tube patterning
